# acyl-L-homoserine-lactone lactonohydrolase activity

Organism: Canis lupus familiaris
Source: Gene Ontology annotations
Aspect: molecular function
Evidence codes: IBA biological aspect of ancestor; IEA electronic annotation

Catalysis of the reaction: H2O + an N-acyl-L-homoserine lactone = H+ + an N-acyl-L-homoserine.

Genes annotated directly (3):
- PON1 (paraoxonase 1): enables, IEA; IBA
- PON2 (paraoxonase 2): enables, IEA; IBA
- PON3 (paraoxonase 3): enables, IEA; IBA

Identifier: GO:0102007
Parent terms: is a lactonohydrolase activity
